Term: hair follicle
Species: Homo sapiens
Database: TISSUES (Jensen lab), knowledge channel; confidence from 1 to 5
Description: The tubular epithelial sheath that surrounds the lower part of the hair shaft and encloses at the bottom a vascular papilla supplying the growing basal part of the hair with nourishment.
Identifier: BTO:0000554
Parent terms: is a epidermal cell
Aspect: BrendaTissueOBO

Genes annotated directly: confidence 4, UniProtKB-RC (33):
- NUCLEOLIN (nucleolin multifunctional protein)
- USP15 (ubiquitin specific peptidase 15)
- FRMD6 (FERM domain containing 6)
- PRELID1 (PRELI domain containing 1)
- KRT75 (keratin 75)
- ANGPTL4 (angiopoietin like 4)
- BNIP3L (BCL2 interacting protein 3 like)
- TECR (trans-2,3-enoyl-CoA reductase)
- ELP5 (elongator acetyltransferase complex subunit 5)
- TMEM45A (transmembrane protein 45A)
- CCDC80 (coiled-coil domain containing 80)
- ALOX12B (arachidonate 12-lipoxygenase, 12R type)
- DDR2 (discoidin domain receptor tyrosine kinase 2)
- COPS7A (COP9 signalosome subunit 7A)
- EIF2AK1 (eukaryotic translation initiation factor 2 alpha kinase 1)
- SAP18 (Sin3A associated protein 18)
- TSC22D3 (TSC22 domain family member 3)
- VPS25 (vacuolar protein sorting 25 homolog)
- LITAF (lipopolysaccharide induced TNF factor)
- KLF2 (KLF transcription factor 2)
- GHITM (growth hormone inducible transmembrane protein)
- AIG1 (androgen induced 1)
- KRTAP5-9 (keratin associated protein 5-9)
- DZANK1 (double zinc ribbon and ankyrin repeat domains 1)
- RNF31 (ring finger protein 31)
- RAB23 (RAB23, member RAS oncogene family)
- SGK1 (serum/glucocorticoid regulated kinase 1)
- SH3BGRL3 (SH3 domain binding glutamate rich protein like 3)
- GJB6 (gap junction protein beta 6)
- ARL6IP5 (ARF like GTPase 6 interacting protein 5)
- RNF4 (ring finger protein 4)
- TMEM9 (transmembrane protein 9)
- SUGCT (succinyl-CoA:glutarate-CoA transferase)
